# replication fork reversal

Organism: Gallus gallus
Source: Gene Ontology annotations
Aspect: biological process
Evidence codes: IBA biological aspect of ancestor; IEA electronic annotation; ISS sequence or structural similarity

Replication fork processing that involves the unwinding of blocked forks to form four-stranded structures resembling Holliday junctions, which are subsequently resolved.

Genes annotated directly (3):
- DNA2 (DNA replication helicase/nuclease 2): involved in, IBA
- PARP1 (poly(ADP-ribose) polymerase 1): involved in, IEA; ISS
- ZRANB3 (zinc finger RANBP2-type containing 3): involved in, IBA; IEA

Identifier: GO:0071932
Parent terms: is a replication fork processing
